Distal Hereditary Motor Neuropathy
Homo sapiens, Harmonizome dataset DisGeNET Gene-Disease Associations

OMIM mapping confirmed by DO. [SN]. (Human Disease Ontology, DOID_0050582)

Link: https://www.disgenet.org/browser/0/1/0/C3711384
Set type: disease
Association: gene-disease associations curated from genetic association studies
Measurement: genetic association by data aggregation from genome-wide association and other genetic association studies

Genes (10):
- DCTN1 (dynactin subunit 1)
- FBXO38 (F-box protein 38)
- HSPB1 (heat shock protein family B (small) member 1)
- HSPB2 (heat shock protein family B (small) member 2)
- HSPB3 (heat shock protein family B (small) member 3)
- HSPB8 (heat shock protein family B (small) member 8)
- PLA2G1B (phospholipase A2 group IB)
- PLB1 (phospholipase B1)
- SLC5A7 (solute carrier family 5 member 7)
- YWHAZ (tyrosine 3-monooxygenase/tryptophan 5-monooxygenase activation protein zeta)
